GO term: intrinsic apoptotic signaling pathway in response to DNA damage
Species: Candida albicans SC5314
Database: Gene Ontology annotations
Description: The series of molecular signals in which an intracellular signal is conveyed to trigger the apoptotic death of a cell. The pathway is induced by the detection of DNA damage, and ends when the execution phase of apoptosis is triggered.
Identifier: GO:0008630
Parent terms: is a DNA damage response; is a intrinsic apoptotic signaling pathway
Aspect: biological process
Evidence codes: IMP mutant phenotype

Genes annotated directly (1):
- MOH1 (Moh1p): acts upstream of or within, IMP PMID:40915675
